Organism: Homo sapiens
Source: CellMarker 2.0
Tissue: Blood
Condition: Nasopharyngeal Cancer

Marker genes (2):
- CD14 (CD14 molecule): experiment (PMID 33531485)
- ITGAX (integrin subunit alpha X): reported as CD11C; experiment (PMID 33531485)

Cell type: Myeloid cell, Blood, Nasopharyngeal Cancer
Cell Ontology: CL:0000763
Papers: Tumour heterogeneity and intercellular networks of nasopharyngeal carcinoma at single cell resolution. Nature communications 2021 (PMID 33531485)
